Organism: Homo sapiens
Source: Gene Ontology annotations
Aspect: molecular function
Evidence codes: EXP inferred from experiment; IBA biological aspect of ancestor; IDA direct assay; IEA electronic annotation; IGI genetic interaction; IMP mutant phenotype; ISS sequence or structural similarity; TAS traceable author statement

Genes annotated directly (18):
- CD36 (CD36 molecule (CD36 blood group)): enables, IMP (has input tetradecanoic acid; occurs in brain microvascular endothelial cell; part of lipid transport across blood-brain barrier; has input hexadecanoic acid; occurs in brain microvascular endothelial cell) PMID:21395585; TAS
- MFSD2A (MFSD2 lysolipid transporter A, lysophospholipid): enables, IMP PMID:26005865; ISS (has input docosahexaenoic acid; occurs in camera-type eye; has input docosahexaenoic acid; occurs in brain); ISS (happens during neonate stage; causally upstream of brain development; occurs in endothelial blood brain barrier; has input docosahexaenoic acid); IEA
- ABCD3 (ATP binding cassette subfamily D member 3): enables, IMP PMID:24333844; IEA; IBA
- ABCD1 (ATP binding cassette subfamily D member 1): enables, EXP PMID:11500517; IGI with UniProtKB:P34230, UniProtKB:P41909 PMID:18757502; TAS; IEA; 1 more
- FABP1 (fatty acid binding protein 1): enables, TAS
- UCP2 (uncoupling protein 2): enables, ISS
- SLC27A4 (solute carrier family 27 member 4): enables, IMP (has input linoleic acid; occurs in brain microvascular endothelial cell; part of lipid transport across blood-brain barrier) PMID:21395585; IBA; IEA
- SLC27A6 (solute carrier family 27 member 6): enables, IBA; IEA
- FABP5 (fatty acid binding protein 5): enables, IMP (has input oleic acid; occurs in brain microvascular endothelial cell; part of lipid transport across blood-brain barrier; has input hexadecanoic acid; occurs in brain microvascular endothelial cell) PMID:21395585
- ABCD2 (ATP binding cassette subfamily D member 2): enables, IBA; IEA
- SLC27A1 (solute carrier family 27 member 1): enables, IMP (has input tetradecanoic acid; occurs in brain microvascular endothelial cell; part of lipid transport across blood-brain barrier; has input hexadecanoic acid; occurs in brain microvascular endothelial cell) PMID:21395585; IDA (has input docosahexaenoic acid; has target start location cytoplasmic side of plasma membrane; has target end location external side of plasma membrane) PMID:28035674; IDA (has input docosahexaenoic acid; occurs in brain microvascular endothelial cell; has target start location external side of plasma membrane; has target end location cytoplasmic side of plasma membrane) PMID:28035674; IMP (has input oleic acid; occurs in brain microvascular endothelial cell; has target start location external side of plasma membrane; has target end location cytoplasmic side of plasma membrane) PMID:28035674; 3 more
- ABCD4 (ATP binding cassette subfamily D member 4): enables, IBA
- SLC2A1 (solute carrier family 2 member 1): enables, IMP (has input docosahexaenoic acid; occurs in erythrocyte; part of long-chain fatty acid import across plasma membrane) PMID:10227690
- FABP4 (fatty acid binding protein 4): enables, ISS; IEA; ISS (part of white fat cell proliferation) PMID:12077340
- SLC27A5 (solute carrier family 27 member 5): enables, IDA PMID:20530735; IBA
- FABP3 (fatty acid binding protein 3): enables, IEA
- FABP2 (fatty acid binding protein 2): enables, IEA
- SLC27A2 (solute carrier family 27 member 2): enables, IDA PMID:20530735; IDA PMID:21768100; IBA; IEA

GO term: long-chain fatty acid transmembrane transporter activity
Enables the transfer of a long-chain fatty acid from one side of a membrane to the other. A long-chain fatty acid has an aliphatic tail containing 13 to 22 carbons.
Identifier: GO:0005324
Parent terms: is a fatty acid transmembrane transporter activity
Child terms with annotated genes: oleate transmembrane transporter activity (2)
